Organism: Homo sapiens
Source: Harmonizome dataset GeneRIF Biological Term Annotations
Set type: biological term
Association: gene-biological term associations from literature-supported statements describing functions of genes
Measurement: association by literature curation

Genes (31):
TGFBR2 CFH TLE5 G6PD RUNX1T1 VPS36 SEMG2 P2RX4 SEMG1 AKT1 NOTCH1 AGAP2 CNTNAP2 DLX5 TLE1 SS18 MAP2 CKAP4 TP53 RBPJ MYD88 MAPT NOD2 PTRH2 HES1
ATOH1 HDAC9 PLCG2 MAML2 C3 TP63

Gene set: split
